# THORAX

Organism: Homo sapiens
Source: Enrichr library TISSUES Curated 2025
Set type: genes or proteins expressed in a tissue or cell type
Resource: https://tissues.jensenlab.org/Search

Genes (834):
A1BG, AACS, ABCA13, ABCA7, ABCC11, ACACA, ACADSB, ACSM6, ACTG2, ACTR6, ACVR2A, ACYP1, ADA, ADA2, ADAM11, ADAMTS17, ADAT2, ADGRE1, ADGRG5, ADORA2A, ADPRH, ADPRM, AFG2B, AGAP2, AGR2,
AHSG, AIRE, AK1, AKIRIN1, AKR1D1, AKT2, ALKBH3, ALKBH7, AMPH, AMZ2, ANGPTL4, ANKFY1, ANKRD17, ANO9, ANP32E, ANXA6, APBB1IP, APCDD1, APCDD1L, APIP, AQR, ARFGAP1, ARGLU1, ARHGAP8, ARL2BP,
ARL5A, ARL8A, ARMC10, ASCC2, ASCC3, ATAD3B, ATG10, ATG16L1, ATG2A, ATG2B, ATP11B, ATP2A1, ATP2C1, ATP5MF, ATP5MG, ATP5PD, ATP6V1H, ATP8B2, ATXN3, AURKA, AZGP1, B3GALNT2, B3GNT7, BAG1, BCL11B,
BECN1, BEX2, BFSP1, BICDL1, BIN2, BIRC2, BIRC5, BLOC1S6, BMP5, BRCA1, BTAF1, BTC, BTN1A1, BTN3A2, BTN3A3, BUD31, CALCOCO2, CALML4, CAMK4, CANT1, CARS2, CASP10, CASP4, CASP8, CBR1,
CCAR1, CCDC107, CCDC159, CCL25, CCL27, CCM2, CCND3, CCNF, CCNG1, CCNI2, CCPG1, CCR2, CCR8, CCT4, CD163L1, CD164, CD1E, CD27, CD320, CD3E, CD4, CD5, CD99L2, CDC42EP1, CDIPT,
CDK5R1, CDK7, CDKN2C, CDKN2D, CEL, CEP57, CEP76, CFAP298, CHAD, CHD3, CHEK1, CHEK2, CHRNA1, CHRNA3, CIP2A, CIZ1, CKAP2L, CLCN7, CLDN7, CLEC3A, CLIC1, CLMN, CMC2, CMYA5, CNOT11,
CNOT4, COA3, COG7, COIL, COL9A1, COLQ, COMMD3-BMI1, COMMD4, COPS2, COPS3, COPS7A, COQ10A, COQ8A, COQ8B, CORO1A, CRISPLD2, CRYAB, CRYGS, CRYZL1, CSAG1, CSN1S1, CSRNP3, CTNNBL1, CTSV, CTTN,
CUL9, CUX1, CXCL12, CXCL16, CXCR3, CYB561, CYP2A6, CYP2C8, CYP2C9, CYP2U1, CYP4Z1, CYREN, CYTIP, DAAM1, DAZAP2, DBNL, DCAF7, DCST2, DCT, DCTN5, DDR2, DDX19B, DDX43, DDX52, DEAF1,
DEF8, DENND1C, DEPTOR, DFFA, DHX35, DIP2A, DIPK2B, DIXDC1, DLC1, DMAC1, DNASE1L2, DNTT, DNTTIP1, DNTTIP2, DOC2A, DOCK7, DOK7, DONSON, DRG2, DSEL, DUSP5, DYSF, E2F8, EDARADD, EDEM1,
EEPD1, EFHD1, EIF4E2, EIF5AL1, ENTREP1, EOGT, EPN1, ERCC6, ERG, ERGIC3, ESCO1, ESCO2, ESF1, ESR1, ESR2, ESRP1, ESYT2, ETV7, EXOC2, EXOC7, EXOSC10, EXOSC2, F2RL2, FABP3, FABP7,
FASTKD1, FBH1, FBP1, FBXL12, FBXO3, FBXW2, FCHO1, FCSK, FERMT3, FGB, FGFR2, FGFR4, FGGY, FKBP3, FKBP4, FKBP5, FLII, FN3KRP, FOXA1, FOXN1, FOXR2, FUT7, FXR1, FXYD3, FYTTD1,
GABARAPL1, GAL3ST4, GALNT6, GALT, GBP2, GDNF, GET4, GFPT2, GGA2, GGT6, GHDC, GINS4, GLRX2, GNA13, GNAI2, GNGT2, GOLGA7, GPA33, GPR132, GPR157, GPR183, GRAP2, GRB2, GRPR, GSDMD,
GSDME, GSTK1, GTPBP8, GZMK, H1-3, H3C7, HAL, HBA1, HBA2, HCFC1, HCFC1R1, HDAC2, HHEX, HID1, HLA-DPA1, HM13, HMCN2, HMGA1, HMMR, HNRNPD, HPN, HPX, HSD17B12, HSPA9, HSPB1,
ICOS, IFT22, IFT74, IFT80, IGFALS, IKBKB, IKZF1, IKZF3, IL18R1, IL21R, IL22RA2, IL33R, IL38, IL4R, ILF2, IMPA1, INPP5K, IRAG2, ITGB5, ITIH1, ITIH5, ITK, ITM2A, ITPRID2, JARID2,
JPT1, KANK3, KCNA3, KCNAB1, KCNJ11, KCNJ5, KCTD17, KIAA0040, KIAA1217, KIF15, KIF20B, KLC3, KLHL6, KLRG2, KMT2C, KMT5A, KMT5B, KRT16, KRT19, KRT71, KRTAP11-1, LAMA5, LAMP1, LDAF1, LEF1,
LENG1, LETM1, LGR6, LIMS2, LIN7A, LIN9, LIPC, LLGL1, LMCD1, LMF2, LPAR6, LRCH3, LRIG1, LRRC26, LRRIQ1, LSM14A, LTF, LY6E, LY75-CD302, LYSMD4, MACROD2, MAEA, MAGED2, MAGI3, MAGOHB,
MARS1, MARVELD3, MAST4, MAU2, MAX, MCL1, MCM10, MEOX1, METRNL, METTL21A, MFGE8, MIEF2, MIMS2, MLPH, MLST8, MMP19, MPP3, MPP7, MROH1, MRPL14, MRPL17, MRPL20, MRPL41, MRPS16, MRTFB,
MTA1, MTA2, MTFMT, MTPAP, MTX2, MUC15, MUCL1, MXD3, MYBL2, MYBPC1, MYO18A, MZB1, NADSYN1, NAGPA, NAP1L1, NAP1L2, NAT10, NBPF1, NBPF15, NCAPD2, NDUFA2, NEDD1, NEDD9, NEK2, NEK4,
NEMF, NEU3, NEU4, NEURL3, NFKB2, NGFR, NHEJ1, NIN, NKIRAS2, NLRC4, NLRP6, NOD1, NOD2, NOP16, NPHP3, NR1H2, NR2F2, NRIP1, NRP1, NRP2, NT5C2, NUDT1, NUTF2, OASL, OAZ3,
ODF2L, OR56B1, ORAI1, ORC3, OSBPL11, OSGIN1, OVOL2, PARM1, PARP10, PARP15, PARP4, PARP9, PARPBP, PARVA, PAX1, PCBP2, PDCD7, PDE7A, PDLIM7, PDRG1, PDZRN4, PELI1, PERP, PES1, PFDN1,
PFDN5, PFDN6, PFKM, PGAP1, PGAP2, PGLYRP2, PGM2, PHB1, PHF6, PIGA, PIGM, PIK3C2B, PIK3C2G, PIK3IP1, PITRM1, PKN1, PLA2G2F, PLAGL1, PLCG1, PLD3, PLEKHA8, PLK4, PLP2, PLPP6, PLSCR4,
PMEPA1, PNKD, PNN, PNPO, PODNL1, POLL, POP5, POU2F1, PPM1M, PPP1R12C, PPP1R14C, PPP1R18, PPP1R9B, PQBP1, PRDM15, PRELID3A, PREX2, PRICKLE3, PRKAA1, PRKD2, PRL, PROB1, PRORP, PRPF31, PRRC2C,
PRSS16, PRXL2B, PSMB7, PSME3, PSME4, PTCRA, PTGES, PTMA, PTP4A2, PTPN6, PTPRCAP, PTPRR, PTPRU, PTTG1, PTTG1IP, PUS1, QARS1, QRSL1, RAB27A, RAB29, RAB34, RAB37, RAB4B, RABEP2, RABEPK,
RABGAP1, RABGGTA, RAD17, RAG2, RALB, RBCK1, RBM22, RBM38, RBM6, RBMX, RCAN1, RCC1, RDH5, RGS1, RIOX1, RLIM, RMDN1, RNF111, RNF128, RNF135, RNF20, RNF207, RNF40, RNPS1, ROPN1B,
RPE, RPL15, RPL30, RPL32, RPL36, RPL38, RPL7, RPLP2, RPP14, RPS11, RPS17, RPS19BP1, RPS20, RPS24, RPUSD4, RRN3, RSL24D1, RUBCN, RUFY4, RUVBL2, RWDD3, S100A2, S1PR5, SAMSN1, SCAI,
SCD, SCGB2A2, SCML4, SCPEP1, SDC1, SDHC, SDR42E1, SEC24C, SEC62, SEPHS1, SEPTIN1, SERINC2, SERPINB5, SFI1, SFXN1, SGK3, SGO1, SHC1, SHLD1, SHMT1, SIGLEC1, SIGLEC10, SIGMAR1, SIK3, SIMC1,
SIVA1, SKA1, SLA2, SLAMF8, SLC16A10, SLC16A11, SLC17A8, SLC19A1, SLC1A5, SLC24A5, SLC25A4, SLC35C1, SLC35E2B, SLC38A10, SLC44A4, SLC46A2, SLC52A3, SLC61A1, SLC6A14, SLC6A20, SLCO1B1, SLMAP, SMC5, SMPD4, SNAI1,
SNTB1, SNTB2, SNX20, SNX29, SORT1, SOX7, SPATC1L, SPC24, SPDEF, SPHK1, SPIB, SPIDR, SPIN2B, SPNS1, SPTSSB, SREK1, SRP68, SRPRA, SRSF5, SRSF8, ST6GAL1, ST6GALNAC2, STAG2, STAP2, STARD9,
STAU2, STK16, SUCLG2, SUCO, SUN1, SVEP1, SYNE4, SYTL2, TBC1D10A, TBC1D16, TBC1D17, TBX6, TCF7, TCF7L2, TCOF1, TCP11L2, TCTN1, TDO2, TESPA1, TFAP2C, TFDP2, TGOLN2, THAP6, THEMIS, THEMIS2,
THSD4, THUMPD2, TIGD5, TIMM8B, TLE1, TLR3, TMEM116, TMEM138, TMEM184B, TMEM198, TMEM256, TMEM51, TMEM63B, TMEM91, TMLHE, TMPO, TMSB10, TMTC1, TNFRSF18, TNFSF11, TP53INP1, TPD52L2, TPGS1, TPRG1, TRADD,
TRAF3, TRAF5, TRAIP, TRAM1, TREX1, TRIM16, TRIM21, TSPAN17, TTC39A, TTF2, TUBB6, TUBD1, TUBG2, TUT4, TXNRD1, UBAP2L, UBE2F, UBE2L6, UBE2Z, UBOX5, UBR4, UBTD2, UCK1, UGDH, UGT2B15,
UHRF1, UMODL1, USB1, USP51, UVSSA, UXT, VDAC1, VMAC, VPS26C, VTCN1, VTI1A, VTN, WDR1, WDR59, WDR90, WEE2, WHAMM, WNT10A, WNT3A, WNT4, WNT7A, WNT7B, XAF1, XYLB, YWHAB,
YY1AP1, ZACN, ZBTB45, ZC3H14, ZC3HC1, ZCCHC7, ZDHHC12, ZDHHC3, ZFP62, ZFYVE1, ZFYVE27, ZFYVE28, ZKSCAN2, ZMAT5, ZNF135, ZNF140, ZNF146, ZNF175, ZNF304, ZNF394, ZNF467, ZNF485, ZNF574, ZNF615, ZNF620,
ZNF668, ZNF675, ZNF696, ZNF823, ZNF839, ZNHIT3, ZNHIT6, ZSCAN30, ZSCAN32
